CYP46A1 (Homo sapiens): relations recorded in MSigDB transcription factor motif sets

CYP46A1 has its expression controlled by ALX1; HSF1; MECOM; OR5I1; POU1F1; REPIN1; SF1; STAT5A; TRAF4.